Organism: Rattus norvegicus
Source: Rat Genome Database disease ontology annotations
Evidence codes: ISO sequence orthology

Genes annotated directly (1):
- Mbl2 (mannose binding lectin 2): ISO PMID:19083122

Disease: coccidioidomycosis
A primary systemic mycosis that results in systemic fungal infection, has material basis in Coccidioides immitis, transmitted by airborne spores and has symptom conjunctivitis, has symptom arthritis, has symptom chest pain and results in formation of skin nodules.
Identifier: DOID:13450
Synonyms: Coccidioides immitis Infection; Coccidioides immitis infections; Coccidioidomycoses; primary extrapulmonary coccidioidomycosis; San Joaquin Valley Fever; Valley Fever
Parent terms: is a primary systemic mycosis
